Gene set: hsd17b2
Organism: Homo sapiens
Source: Harmonizome dataset GeneRIF Biological Term Annotations
Set type: biological term
Association: gene-biological term associations from literature-supported statements describing functions of genes
Measurement: association by literature curation
hydroxysteroid (17-beta) dehydrogenase 2.  (NCBI Entrez Gene Database, 3294)

Genes (11):
- ABCG2 (ATP binding cassette subfamily G member 2 (JR blood group))
- AKR1C3 (aldo-keto reductase family 1 member C3)
- BRCA1 (BRCA1 DNA repair associated)
- CYP1B1 (cytochrome P450 family 1 subfamily B member 1)
- HSD17B2 (hydroxysteroid 17-beta dehydrogenase 2)
- KRT5 (keratin 5)
- SP1 (Sp1 transcription factor)
- SP3 (Sp3 transcription factor)
- SULT2B1 (sulfotransferase family 2B member 1)
- UGT2B15 (UDP glucuronosyltransferase family 2 member B15)
- UGT2B17 (UDP glucuronosyltransferase family 2 member B17)
